Organism: Homo sapiens
Source: singleCellBase
Tissue: Lung

Markers, PMID 31892341 (2):
- CDK1 (cyclin dependent kinase 1)
- MKI67 (marker of proliferation Ki-67)

Cell type: Dividing cells, Lung
Papers: scRNA-seq assessment of the Human lung, spleen, and esophagus tissue stability after cold preservation
